# ZNF736 (zinc finger protein 736)

Organism: Homo sapiens
Source: ChEA3 tissue library, osteoblast
Content: genes co-expressed with the factor in samples of this tissue

Co-expressed genes (300):
FRYL, BLTP3B, NR2C2, KMT2A, BLTP2, ZCCHC14, MAP3K2, NR3C1, GAPVD1, ADNP2, CEP295, FKBP15, ALMS1, ADAMTS6, PDE7A, ESR1, SYNE1, CNOT1, LRBA, SATB2, HUWE1, ZNF292, RAPGEF2, SFRP4, PAXIP1,
SOCS6, TMED8, RIF1, DDHD1, ESYT1, PAFAH1B2, CHMP1B2P, CEP192, MYO9A, ERCC6L2, TLR6, KDM4C, POU2F1, ARID2, ARHGAP32, PHIP, PER2, DGCR5, BMP2K, PIEZO1, PRKDC, ABL2, TLN2, PTPN14, HLCS,
TNKS, CCN5, LNPK, RAPGEF6, PCNT, TENT2, MSL2, PRDM10, ANKMY1, LCOR, SMG1, RLF, PCM1, NRIP1, PIK3R4, SOWAHC, RNMT, TULP4, ALG10B, TIAM2, UBE4A, IFT70A, WDFY3, CEP350, INTS2,
HAPSTR1, TEF, ATL3, SBNO1, IQGAP1, TMEM144, PDS5A, ZNF682, AXL, ABHD2, UBA6, SLF2, RUFY3, ZNF148, MFHAS1, DOCK9, RNF169, DST, HOXA6, DMXL2, CHD1, SPIN1, DENND4C, GLIPR1L1, MINDY4,
MACF1, DEPDC5, LMTK2, UBR4, TUBGCP5, NOTCH2, KMT2C, CLDN20, INO80D, HPS4, TARBP1, ZNF441, STRN, RASAL2, LIFR, TTN, CBLB, ZZEF1, CFI, SLC2A3, ASTE1, CCDC171, NRXN2, PTPDC1, USP34,
ZNF558, MBNL3, BAG5, PSMD10P1, HPS3, ZXDC, HECTD1, CDK12, ZNF587B, CPLANE1, NTNG2, USP22, ANKRD12, TMX4, CENPC, CRYBG3, LIN54, HSD3B7, APPL1, CASK, STAM, ZNF236, RP11-1029M24.4, RP11-697H9.5, SPTLC2,
REV1, HMBOX1, AC006461.2, C2orf69, UBR5, IBTK, BRD10, MKLN1, ZBTB43, PCNX1, TRIO, ZNF518A, FBXO21, ZNF700, SPOPL, PCNX4, OSBPL8, MLH3, LRP2BP, ATP7A, RP11-792A8.3, VTI1A, ATG2B, LMLN, TAOK1,
CEP120, PAN3, ASH1L, NBAS, F8, SETX, POFUT4, DNAAF11, FER, HEATR5B, TENT5A, ANKRD36B, DMXL1, RPS6KA3, RASA2, DUSP18, SLC25A36, PSD3, VCPIP1, PRDM4, WDR35, SPAG9, RP11-301G23.1, SNX30, IPMK,
UGGT1, BTAF1, OSBPL3, KIF27, XPO4, JMJD1C, NR1D2, PTTG1IP, VPS13D, ANKRD36, ZBTB14, BIRC6, LARP4B, RP11-23J9.7, POF1B, ADAMTS16, CEP85L, MGA, ANAPC1, RLIM, MAP3K4, TATDN1P1, METTL21AP1, HK2, HIVEP2,
TDRD3, BLTP1, ZC3H11A, RUFY2, USP9X, AHNAK, UBE3A, PTAR1, CTD-2375G15.1, CAND1, SERINC5, NIN, RP11-403I13.9, REST, ZBTB41, LRRC58, ZFYVE9, MTX3, MIB1, NPIPB4, RPEP1, CTNNA1, ZNF782, PBRM1, TNPO3,
GFRA1, ZYG11B, DYNC2H1, TVP23CP1, SPIRE1, GCSAML, KCNIP4, SLC30A7, HLTF, DNAJC13, CKMT2, RP11-289A15.1, USP24, BRWD1, SLC39A9, SPG11, ASXL2, ZBTB20, ZSCAN20, AL354822.1, CAST, TBC1D9B, SPATA1, IARS2, DENND1B,
SMARCAD1, AC005189.6, THUMPD3P1, RBFOX2, TNFRSF19, MAPK10, RSBN1, CAPN2, SREBF1, SLFN5, NHLRC3, DYRK1A, ZNF407, YOD1, KANSL3, SPTAN1, MTMR4, RP11-474L11.5, COX6CP14, CC2D1B, LINS1, POLR2J2, CHD4, AC019070.1, PDCD6IP
